Joubert syndrome 4
Mus musculus, Alliance of Genome Resources disease annotations

A Joubert syndrome that has material basis in deletions of the NPHP1 gene on chromosome 2q13.

Identifier: DOID:0110999
Synonyms: JBTS4; Joubert syndrome with renal defect
Parent terms: is a Joubert syndrome; is a cystic kidney disease; is a retinal degeneration
Evidence codes: IEA electronic annotation

Associated genes (3):
- Ahi1 (Abelson helper integration site 1): implicated via orthology, IEA based on AHI1 (Hsa)
- Nphp1 (nephronophthisis 1 (juvenile) homolog (human)): implicated via orthology, IEA based on NPHP1 (Hsa)
- Nphp4 (nephronophthisis 4 (juvenile) homolog (human)): implicated via orthology, IEA based on NPHP4 (Hsa)
